Compounds and their targets, Probes & Drugs
Organism: Homo sapiens

MONOCROTALINE: AMPC (biochemical pActivity 5.6)
PD021328: AMPC (biochemical pActivity 5.6)
Flucloxacillin sodium: AMPC (biochemical pActivity 5.6)
WAY-341094: AMPC (biochemical pActivity 5.6)
WAY-349681: AMPC (biochemical pActivity 5.6)
WAY-232364: AMPC (biochemical pActivity 5.6)
PD227975: AMPC (biochemical pActivity 5.6)
PD228411: AMPC (biochemical pActivity 5.6)
PD230436: AMPC (biochemical pActivity 5.6)
PD231990: AMPC (biochemical pActivity 5.6)
PD232321: AMPC (biochemical pActivity 5.6); CASP1 (biochemical pActivity 5.5)
Cuspin-1: AMPC (biochemical pActivity 5.6); HTT (biochemical pActivity 4.85); RAB9A (biochemical pActivity 5.25)
PD231999: AMPC (biochemical pActivity 5.65)
PD227036: AMPC (biochemical pActivity 5.65); POLB (biochemical pActivity 4.05); LMNA (biochemical pActivity 4.65)
PD232474: AMPC (biochemical pActivity 5.65); RORC (biochemical pActivity 8.25)
PD227927: AMPC (biochemical pActivity 5.65); RORC (biochemical pActivity 8.35)
PD193628: AMPC (biochemical pActivity 5.68); BLA (inhibitor; covalent)
PD227472: AMPC (biochemical pActivity 5.7)
PD232505: AMPC (biochemical pActivity 5.7)
WAY-271674: AMPC (biochemical pActivity 5.75)
PD226835: AMPC (biochemical pActivity 5.75)
PD230236: AMPC (biochemical pActivity 5.75)
ALLISAN: AMPC (biochemical pActivity 5.75); ALDH1A1 (biochemical pActivity 4.4)
WAY-359303: AMPC (biochemical pActivity 5.75); MAPT (biochemical pActivity 4.55)
PD233335: AMPC (biochemical pActivity 5.75); RAB9A (biochemical pActivity 5.8); NPC1 (biochemical pActivity 5.8)
PD233554: AMPC (biochemical pActivity 5.75); THRB (biochemical pActivity 5.05)
WAY-305447: AMPC (biochemical pActivity 5.75); USP2 (biochemical pActivity 4.65)
WAY-635703: AMPC (biochemical pActivity 5.8)
WAY-325764: AMPC (biochemical pActivity 5.8)
PD229718: AMPC (biochemical pActivity 5.8)
PD229970: AMPC (biochemical pActivity 5.8)
PD226567: AMPC (biochemical pActivity 5.8); HTT (biochemical pActivity 5.4); LMNA (biochemical pActivity 5.25)
MMP-9-IN-1: AMPC (biochemical pActivity 5.8); MMP9 (biochemical pActivity 6.09)
PD228112: AMPC (biochemical pActivity 5.8); POLB (biochemical pActivity 5.45)
PD228423: AMPC (biochemical pActivity 5.8); POLB (biochemical pActivity 6.8)
AFALANINE: AMPC (biochemical pActivity 5.85)
PD087143: AMPC (biochemical pActivity 5.85)
WAY-642050: AMPC (biochemical pActivity 5.85)
WAY-112563: AMPC (biochemical pActivity 5.85)
PD230880: AMPC (biochemical pActivity 5.85)
